Organism: Candida parapsilosis CDC317
Source: Gene Ontology annotations
Aspect: cellular component
Evidence codes: IDA direct assay; IEA electronic annotation

Genes annotated directly (4):
- GDX1: located in, IDA PMID:21474535
- MNX1: located in, IDA PMID:21474535
- MNX2: located in, IDA PMID:21474535
- MNX3: located in, IDA PMID:21474535

Genes annotated directly: located in, IEA (17):
- AGE1 (Age1p)
- AUT7 (ubiquitin-like protein)
- CLA4 (serine/threonine protein kinase)
- CPAR2_103760 (serine/threonine protein kinase)
- CPAR2_301260 (glutaredoxin)
- CPAR2_407680 (protein kinase activating protein)
- CPAR2_603150 (glutathione peroxidase)
- CPAR2_807420 (uncharacterized protein)
- GLE2 (RNA export factor)
- MVD (diphosphomevalonate decarboxylase)
- MYO1 (myosin 1)
- PAP1 (polynucleotide adenylyltransferase)
- SSB1 (Hsp70 family ATPase)
- TOP1 (DNA topoisomerase 1)
- TRY3 (Try3p)
- TSC11 (TORC2 complex subunit)
- YRB1 (Ran GTPase-binding protein)

Further genes annotated to more specific terms (5):
- LAS1 (rRNA-processing protein)
- CPAR2_401000 (uncharacterized protein)
- NCS2 (Ncs2p)
- CPAR2_207000 (uncharacterized protein)
- LEU1 (3-isopropylmalate dehydratase)

GO term: cytosol
The part of the cytoplasm that does not contain organelles but which does contain other particulate matter, such as protein complexes.
Identifier: GO:0005829
Parent terms: is a cellular anatomical structure; part of cytoplasm
Child terms with annotated genes: phosphopyruvate hydratase complex (1); 3-isopropylmalate dehydratase complex (1); Las1 complex (1); sulfurtransferase complex (2)
